chemical compound accumulation: increased (glucan)
Candida albicans SC5314, Candida Genome Database phenotype annotations

Parent terms: is a chemical compound accumulation: increased

Genes whose perturbation gives this phenotype (9):
- PHR1 (Phr1p): null, homozygous diploid, classical genetics, increased cell wall glucan PMID:18765290
- PGA62 (Pga62p): null, homozygous diploid, classical genetics, increased cell wall glucan PMID:18765290
- OCH1 (Och1p): null, homozygous diploid, classical genetics, increased cell wall glucan PMID:16263704
- PGA4 (1,3-beta-glucanosyltransferase): null, homozygous diploid, classical genetics, increased cell wall glucan PMID:18765290
- MNN26 (Mnn26p): null, homozygous diploid, classical genetics PMID:23633946
- MNN2 (Mnn2p): null, homozygous diploid, classical genetics PMID:23633946
- DFG5 (putative mannan endo-1,6-alpha-mannosidase): null, homozygous diploid, classical genetics, increased cell wall glucan PMID:18765290
- CHS2 (chitin synthase I): null, homozygous diploid, classical genetics, increased cell wall glucan PMID:14516767
- SSR1 (Ssr1p): null, homozygous diploid, classical genetics, increased cell wall glucan PMID:18765290
